GO term: neural crest cell migration involved in heart formation
Species: Macaca mulatta
Database: Gene Ontology annotations
Description: The characteristic movement of a cell from the dorsal ridge of the neural tube towards the heart and that contributes to heart formation.
Identifier: GO:0003147
Parent terms: is a neural crest cell migration; is a cell migration involved in heart formation; part of cardiac neural crest cell development involved in heart development
Aspect: biological process
Evidence codes: IEA electronic annotation

Genes annotated directly (1):
- FOLR1 (folate receptor alpha): involved in, IEA
